Transfer of Acetyl Groups into Mitochondria
Mus musculus, SMPDB, Enrichment Map gene sets

Identifier: SMP0000466
Note: members projected from human orthologs

Genes (8):
- Acly (ATP citrate lyase)
- Mdh1 (malate dehydrogenase 1, NAD (soluble))
- Me1 (malic enzyme 1, NADP(+)-dependent, cytosolic)
- Mpc1 (mitochondrial pyruvate carrier 1)
- Pcx (pyruvate carboxylase)
- Pdha1 (pyruvate dehydrogenase E1 alpha 1)
- Pdhb (pyruvate dehydrogenase (lipoamide) beta)
- Slc25a11 (solute carrier family 25 (mitochondrial carrier oxoglutarate carrier), member 11)
